Organism: Mus musculus
Source: miEAA, miRWalk GO mature

microRNAs (4):
mmu-miR-124-3p mmu-miR-9-5p mmu-miR-425-5p mmu-miR-149-5p

microRNA set: GO0006406 mrna export from nucleus
